Disease: Choroidal and ciliary body melanoma
Species: Homo sapiens
Database: Orphanet rare diseases and associated genes
Identifier: ORPHA:723203

Associated genes (5):
- BAP1 (BRCA1 associated deubiquitinase 1): disease-causing somatic mutation(s), PMID:21051595 | disease-causing germline mutation(s), PMID:21941004
- CYSLTR2 (cysteinyl leukotriene receptor 2): disease-causing somatic mutation(s), PMID:27089179
- GNA11 (G protein subunit alpha 11): disease-causing somatic mutation(s), PMID:21083380 PMID:23714557
- GNAQ (G protein subunit alpha q): disease-causing somatic mutation(s), PMID:21083380 PMID:23714557
- SF3B1 (splicing factor 3b subunit 1): biomarker tested, PMID:23861464 PMID:23714557
